# GO0007224 smoothened signaling pathway

Organism: Mus musculus
Source: miEAA, miRWalk GO mature

microRNAs (23):
mmu-miR-106b-5p, mmu-miR-124-3p, mmu-miR-758-3p, mmu-miR-181a-5p, mmu-miR-17-5p, mmu-miR-9-5p, mmu-miR-466h-5p, mmu-miR-425-5p, mmu-miR-219a-5p, mmu-miR-340-5p, mmu-miR-136-5p, mmu-miR-93-5p, mmu-miR-324-5p, mmu-miR-206-3p, mmu-miR-30e-5p, mmu-miR-190a-5p, mmu-miR-20a-5p, mmu-miR-326-3p, mmu-miR-324-3p, mmu-miR-125b-5p, mmu-miR-26a-5p, mmu-miR-7b-5p, mmu-miR-23b-3p
